# wing disc anterior/posterior pattern formation (GO:0048100)

Organism: Drosophila melanogaster
Source: FlyEnrichr library GO Biological Process GeneRIF Predicted zscore
Set type: genes predicted for the term from their co-expression with genes already linked to it

Genes (71):
- ADD1 (ADD domain-containing protein 1)
- asp (abnormal spindle)
- Capr (Caprin)
- CBP (sarcoplasmic calcium-binding protein)
- Cenp-C (Centromeric protein-C)
- Chd1 (Chromodomain-helicase-DNA-binding protein 1)
- chif (chiffon)
- chm (chameau)
- CtBP (C-terminal Binding Protein)
- da (daughterless)
- DCP2 (Decapping protein 2)
- Delta (delta)
- dom (domino)
- Duox (Dual oxidase)
- dx (deltex)
- E(bx) (Enhancer of bithorax)
- east (enhanced adult sensory threshold)
- ec (echinus)
- ed (echinoid)
- enok (enoki mushroom)
- fj (four-jointed)
- fs(1)h (female sterile (1) homeotic)
- Fs(2)Ket (Female sterile (2) Ketel)
- ft (fat)
- Gug (Grunge)
- gukh (GUK-holder)
- H (Hairless)
- hang (hangover)
- hop (hopscotch)
- ihog (interference hedgehog)
- Ino80 (INO80 complex subunit)
- Inx2 (Innexin 2)
- Jarid2 (Jumonji, AT rich interactive domain 2)
- jing (jing)
- jumu (jumeau)
- kis (kismet)
- klar (klarsicht)
- lin (lines)
- mask (multiple ankyrin repeats single KH domain)
- Mi-2 (Mi-2)
- N (Notch)
- nej (nejire)
- nito (spenito)
- Nup153 (Nucleoporin 153kD)
- Nup358 (Nucleoporin 358kD)
- osa (osa)
- ovo (ovo)
- Pcl (Polycomblike)
- PDZ-GEF (PDZ domain-containing guanine nucleotide exchange factor)
- Polr2A (RNA polymerase II subunit A)
- pon (partner of numb)
- Psi (P-element somatic inhibitor)
- psq (pipsqueak)
- pzg (putzig)
- rictor (rapamycin-insensitive companion of Tor)
- rin (rasputin)
- rno (rhinoceros)
- Rok (Rho kinase)
- rt (rotated abdomen)
- S (Star)
- sdk (sidekick)
- Set8 (SET domain containing 8)
- shg (shotgun)
- Spt6 (Spt6)
- stx (stuxnet)
- Tollo (tollo)
- Top2 (Topoisomerase 2)
- Tudor-SN (Tudor staphylococcal nuclease)
- Ubr3 (Ubr3 ubiquitin ligase)
- woc (without children)
- zld (zelda)
